Organism: Homo sapiens
Source: Enrichr library Rare Diseases AutoRIF ARCHS4 Predictions
Set type: genes associated with a disease
Resource: https://amp.pharm.mssm.edu/geneshot/

Genes (200):
ABCC1, ABCD1, ACTN1, ACTN4, AKT1S1, AMPD3, ANAPC2, ANKRD52, ANO6, ANXA11, APH1A, ARHGAP31, ARHGEF11, ARHGEF2, ATP13A3, ATXN7L3, B4GALT5, BAX, BCL3, BLTP2, C1QC, CALR, CAPN1, CAPNS1, CAPZB,
CARM1, CCDC71, CEBPB, CENPB, CERS2, CHMP4B, CHPF2, CLCN7, CLPTM1, CMTR1, CREG1, CTSA, CTSB, CTSD, CTSZ, CYFIP1, DLST, DNM2, DOT1L, EHBP1L1, EHD1, EHD4, EIF4G1, ELF4, ELL,
EPOP, ERF, FAM120A, FAM20C, FBRS, FCGRT, FLII, FOSL2, FURIN, GAA, GAK, GANAB, GATAD2A, GNAI2, GNB2, GPR84, GRAMD1A, GRINA, GRN, HDLBP, HELZ2, HEXB, ICAM1, IER3, IFNGR2,
IGF2R, IL13RA1, IL1RN, INF2, INPPL1, ISY1-RAB43, ITGB5, KDM5C, KHNYN, KIAA2013, KLF16, LAMP1, LASP1, LMNA, LRP10, LRRC59, MAFG, MAN2B1, MAP2K3, MAPKAPK2, METRNL, MGAT1, MGAT4B, MINK1, MMP14,
MMP19, MOGS, MVP, MYH9, MYO1E, MYO9B, NACC1, NAGLU, NDST1, NECTIN2, NFE2L1, NFKB1, NFKB2, NIBAN2, NINJ1, NOP9, NUCB1, OGFR, P4HB, PACSIN2, PFKFB3, PHRF1, PI4K2A, PI4K2B, PIM3,
PLAUR, PLCB3, PLEKHM2, PLEKHO2, PLXNB2, PNPLA6, PPARD, PPIF, PPP6R1, PSAP, PTPN1, PXDC1, RAB35, RAB5C, RAB7B, RAPGEF1, RELB, REXO1, RIPK1, RNF19B, RRBP1, SBNO2, SCAF1, SDF4, SEC61A1,
SEPTIN9, SIRPA, SLC15A3, SLC16A3, SLC39A7, SLC4A2, SMG5, SNX9, SOCS3, SPHK1, SPSB1, SQOR, SQSTM1, SRC, SRXN1, STK40, SUPT6H, SURF4, SZRD1, TAOK2, TBC1D2B, TFE3, TGOLN2, TICAM1, TJP2,
TLN1, TMBIM1, TMEM127, TMEM63B, TNFAIP2, TNIP1, TNS3, TOM1, TPD52L2, TPM4, TRAF1, TRIM25, TRIP10, TTYH3, U2AF2, UBE2Z, UNC93B1, UPF1, USP12, VASP, WDR1, WDR81, YKT6, ZC3H12A, ZDHHC5

Set: Tongue cancer
